Organism: Homo sapiens
Source: Harmonizome dataset GO Biological Process Annotations 2015
Set type: biological process

Genes (25):
DBI, LPCAT1, LPCAT2, LPCAT3, LPCAT4, MBOAT2, PLA2G10, PLA2G12A, PLA2G1B, PLA2G2A, PLA2G2D, PLA2G2E, PLA2G2F, PLA2G3, PLA2G4A, PLA2G4C, PLA2G4D, PLA2G4E, PLA2G4F, PLA2G5, PLA2G6, PLAAT3, PLB1, PLBD1, PNPLA8

Gene set: phosphatidylcholine acyl-chain remodeling
Remodeling the acyl chains of phosphatidylcholine, through sequential deacylation and re-acylation reactions, to generate phosphatidylcholine containing different types of fatty acid acyl chains. (Gene Ontology, GO_0036151)
Link: http://amigo.geneontology.org/amigo/term/GO:0036151
